# DYM

Organism: Homo sapiens
Source: Enrichr library BioPlex 2017
Set type: proteins that physically interact with the named protein or belong to its complex
Resource: http://bioplex.hms.harvard.edu/

Genes (14):
CD70, EPHA1, VIPR2, PNKD, OPRM1, VIPR1, SIGLECL1, FPR2, FZD10, SLCO1B1, TNFSF13B, HS2ST1, CHRM3, P2RY12
